Organism: Homo sapiens
Source: HGNC gene groups

Members (4):
SPRY3, SPRY2, SPRY1, SPRY4

Gene group: Sprouty RTK signaling antagonist family (SPRY)
References: PMID:10074434, PMID:10498682.
Identifier: HGNC group 2310
